Gene set: PMC8986528-41586 2022 4598 MOESM6 ESM.xlsx-Fig 4f-NOL9 KD Downreg AR
Species: Homo sapiens
Database: Enrichr library Rummagene transcription factors
Study: PMC8986528
Set type: gene sets mined from supplementary tables of open-access papers
Resource: https://rummagene.com/

Genes (148):
ABHD18, ACAT2, ADAM8, ADGRE2, ADGRE5, AGAP1, AKR7A2, AKR7A3, AKR7L, ALS2CL, AMY1A, AMY1B, AMY1C, AMY2A, AMY2B, ARHGAP11A, ARHGEF2, ATG4C, ATP6V1C1, BNIPL, C2CD5, CARD14, CBLB, CCDC121, CCDC150,
CCDC59, CCDC74A, CCDC74B, CCNL2, CD46, CDH26, CDK5RAP3, CEACAM19, CEP95, CFAP44, CHAF1B, CNKSR1, COPS7A, CPA4, CSPP1, CXCL1, CXCL2, CXCL3, DECR1, DENND6A, DERL2, DNAJC2, DNAJC27, DRP2, DZIP1,
EFEMP2, EMC2, EPN3, ERLIN1, ESYT3, EZH1, FAM107B, GADL1, GARNL3, GGCT, GRK2, IL16, IL18BP, IMPDH1, ITIH4, KCNAB3, KCNMB3, KIF27, LCLAT1, LCMT1, LRRC37A, LRRC37A2, LRRC37A3, LRRC37B, LSM14B,
LTB4R, LTB4R2, MDM4, MMP14, MYH3, MYLK3, MYSM1, NEIL1, NOL8, NOL9, NPPB, NR4A3, PABPC1L, PAQR6, PDIA2, PDIA6, PELI1, PER3, PGGHG, PILRB, PMM2, PNISR, PNN, POLN, PPFIA4,
PPIL1, PPIL4, PROZ, PUS7, QRICH2, RHPN1, RNF8, RNPC3, RPL36A, RSRP1, SAMD4A, SBK1, SEMA3G, SEMA4A, SLC25A27, SLC26A7, STXBP1, SUV39H1, SYCP2, SYCP2L, SYNGAP1, TAF1D, TAGLN, TATDN1, TBC1D7,
TDRP, TEKT2, TERT, THBS3, TMCO6, TMEM130, TMEM150C, TPM2, TRPV1, TTC21A, TTF1, UBE2H, USP43, WNK4, YTHDC1, ZDHHC11, ZDHHC11B, ZFP2, ZNF354A, ZNF582, ZNF692, ZNF878, ZNF880
